NFE2 (nuclear factor, erythroid 2)
Homo sapiens, ChIP-Atlas target genes

Method: ChIP-seq peaks within 1 kb of the transcription start site, averaged over public experiments; at most 1,000 genes are listed

Genes ranked by mean peak score (1000):
ABCB6, IFRD1, NQO1, LOC388282, PRDX1, LAMP1, RXRA, TXN, OR8G2P, WASHC2C, LBR, AP5Z1, SPTA1, WASHC2A, GET4, UNKL, PRR5, GCLM, CLCN7, AMDHD2, ATP6V0D1, ME1, WDR81, MAFG, MCOLN1,
NDUFAB1, SPPL3, MTRNR2L2, MKLN1, SRSF2, MFSD11, NUMBL, ATP6V1G1, RPUSD4, SIRAL1, BRD2, HEXA, KMT2D, KAT5, RAD9A, UBE2Q1, TXNRD1, BAX, TPP1, KLHL12, MTHFR, CLCN6, MFSD1, HTATIP2, NAGPA,
CLN3, KLHL32, NDUFAF4, CLPB, PIR, COMMD9, CDK4, CAPN2, CWC25, SLC35A5, ATG3, HSP90AB1, CEP162, MARCHF8, TRMO, DVL2, CLTC, MTRNR2L8, OSGEP, APEX1, H4C8, AHCYL1, TSR3, GNPTG, NEURL2,
CTSA, ADRM1, KEAP1, IKBKG, NBEAL2, RRAGC, BACH1, ATP6V0B, PCGF5, SUMF1, ZBTB40, BLOC1S1, SPNS1, CREBZF, SLC36A1, VPS33A, OGFOD2, TRIM16L, AFF4, SLC38A7, GBA1, HPS5, GTF2H1, RHEB, CDKL3,
ACYP2, PLD3, C19orf47, SYNRG, ATP6V1H, UBE2B, ZNF507, SLC1A5, GHITM, RETREG2, CNPPD1, TBC1D30, GNS, TRAPPC2L, GALNS, UBC, ILF3, SLC35B2, SSX1, TREX1, PTGES3, ZSCAN31, VPS26A, HAGH, FAHD1,
FNDC3A, AP1G1, NPTN, ZNF292, FAM219A, DNAI1, RMND1, DCPH1, SLC7A11, RCBTB1, ATP6V1C1, PRPSAP1, C19orf48P, MAP1LC3B2, HOXB7, ZNF3, ALDOA, CASS4, DGCR6L, PIP4P1, WASHC5, NSMCE2, DBF4B, APOC1, ANKRD12,
UVRAG, MAP4, NRDC, KDM4C, LARP1, COX20, LIN54, COMMD8, ATP6V0E1, SUPV3L1, HMBS, TEX19, SGO1, DUSP13B, FECH, NUP188, DOLK, BOLA1, LAMTOR1, OR4F21, SHPK, CTNS, DLD, FOSL1, STMN1,
RABEP1, VPS11, RNASEK, TMEM116, ERP29, OR4K17, RFFL, TSC2, NTHL1, SQSTM1, GTF2A1, GNAL, VWA7, WWP2, TBK1, OR4F3, OR4F29, OR4F16, NADK, FAF1, ZNF335, CUTA, MTF2, FOXJ3, COMMD4,
TTLL11, TOP3A, SMCR8, MORC2, GPR146, HPS1, ASPSCR1, RWDD1, GOT2, KATNAL1, G6PC3, PAFAH2, HNRNPH2, SLC3A2, STK40, RPS8, PHKB, ITFG1, PSMA3, GSTP1, UBN1, GLYR1, WDR62, THAP8, MCM7,
AP4M1, PSMA1, EGLN3, CC2D1B, CLIC2, EFTUD2, DNAAF19, ZMYND8, INO80, DYNC1LI1, OSGIN1, SACK1H, HSPBAP1, KDM5A, CCDC77, SGTA, VPS50, HEPACAM2, C1orf198, TXNL1, DRC9, ADAR, PSMB5, CLCF1, TTC39A,
OLFM2, FAM174C, SULT1A4, SULT1A3, DHDDS, CCDC88A, SERF2, CDK7, DFFA, LGALS8, PEPD, KCNAB2, FERMT3, AIFM2, GABARAP, TSC1, GFI1B, RABGAP1L, NFE2L1, OR8B2, UBB, ADNP, MED28, GNB2, NAPA,
CALM1, STX4, S100A2, CLCN3, ATXN2L, CANX, ARFGEF2, CTSD, MRPS18C, HELQ, THRAP3, CTNNB1, QTRT1, TUBA1C, C1S, EIF4G1, RBL1, HK1, U2SURP, YWHAG, ATF4, UPF2, WTAP, SOD2, STX6,
VPS37A, CNOT7, KDM2A, VCP, MTDH, CCNL1, OR8B8, PPP5D1P, CALM3, RIMOC1, GAA, GPRASP3, TBC1D15, LRP6, THAP5, DNAJB9, LOC101928764, MEF2A, MDC1, RPS26, RGPD2, RGPD1, NDUFAF5, ESF1, TLN2,
TSPAN10, PSMD14, NPLOC4, GABPB2, SNRPA, ACTMAP, DYRK1B, OSER1, NFE2L2, COMMD1, SRGN, TMEM209, ZC3H6, SLC37A3, SKAP2, ATXN3, DUSP21, MSANTD3, UEVLD, PLA2G6, PCYT1A, SLC26A2, MAPRE2, IQSEC3, HAUS5,
PHIP, TMEM150B, GABPB1, MAP1A, USPL1, HMGB1, E2F6, UBXN1, FCRLB, SLC33A1, NOTCH2, SPART, EVI5, TSN, SLC9A9, RPAP3, TANGO2, PLD6, NOTCH2NLC, ZBTB20, RNMT, MIMS1, SLC26A1, ENAM, TMEM42,
REX1BD, B4GALNT1, SIRT1, RREB1, MACO1, DYNLRB2, PSMD3, YBX1, ATAD2, NEBL, PSMD1, TCF12, SRSF7, MRPS15, CCT4, ATG5, COX19, TCF3, CFAP20, TMEM167B, KPNB1, EIF4A2, SIK3, PRDX6, TBCEL-TECTA,
TBCEL, KCTD20, CCNI, DDX5, PCBP1, NHLRC2, DCLRE1A, TNPO2, TBXAS1, ZZZ3, PSMD7, PAXBP1, ELAPOR1, ANXA7, ZAR1L, BRCA2, BCL2L13, NOTCH1, MFF, NOTCH2NLB, DYSF, CALM2, VDAC2, UBE2D3, SEC11C,
UBE2D2, TRIP12, MAX, FBXO36, MOB3A, IZUMO4, CCDC12, TOM1, RBBP5, DPP7, ULK2, USP14, TEX10, SPRED1, TNFRSF8, CBX6, KIAA0319, LZTFL1, EIF5A2, ZNF236, ZC2HC1C, ACYP1, PSMC1, SNAP29, PI4KA,
ZWILCH, RPL4, MIA3, DMTN, NOTCH2NLA, PPP1R15A, HACD1, PADI4, GTPBP6, ATXN2, DNAJC16, KCTD9, KIAA0232, RMI1, HNRNPK, TDG, SLC7A8, SULT1A1, ZKSCAN2, BAG6, BCL6, MTCH1, CYP4F3, OGT, S100A9,
RCOR1, PCOTH, MIPEP, ACVR1, HEXIM1, GRN, TNFSF9, CDCA2, UQCC6, ARHGEF12, WDPCP, MTMR2, MDH1, PSMB6, ALDH3A2, PANK3, JMJD1C, NCAM2, KDM3A, CHPF2, COQ8A, UCKL1, GSN, EIF3B, CEP57,
MED13, FDX2, PTPDC1, LUC7L2, BRWD1, NPAS4, TRMT5, SLC38A6, SLC60A2, EIF1B, TRAPPC8, PDAP1, BUD31, DSTYK, CDIP1, NUP205, IPO13, PPP1CC, IP6K1, PHF21A, TOB2, PDCD6IP, RBKS, BABAM2, PTCD1,
CPSF4, TFAP4, PIP5K1A, REPIN1, RBM7, C11orf71, FAM76B, ZMYM4, CRKL, SARAF, NPL, GABARAPL1, MYDGF, PRRC2C, GID4, ATPAF2, HOXA9, IST1, DPH1, KMT5B, CHMP3, H4C12, ZNF800, UBAP2L, LTAP1,
HDGFL2, DNAJC13, RAD23A, NME1-NME2, NME1, AJUBA, GSK3B, ZNF165, SCAMP3, ENDOV, PHTF1, BLVRB, TBL1X, RCAN1, DOHH, ELF2, ATAD5, ZFP91, KHDRBS1, PRMT3, NOL8, CENPP, SRSF1, SLMAP, AGTRAP,
FRA10AC1, RMC1, SOCS5, RIF1, COL1A2, CCDC59, KDM8, PPP2R5B, ARHGAP12, OR8B12, TMED10, FNIP1, GMFB, ZC3H11A, VPS16, PCED1A, HBP1, CCNG2, ZNF518A, CRISP1, CREBRF, SURF6, SNRNP70, CFAP251, PEAK1,
HMG20A, PSMD12, CNP, OXSM, NGLY1, DYRK1A, SRXN1, NOL3, CYP51A1, NUF2, RAB18, PKM, LMLN, COX14, FLCN, HEXIM2, BLMH, SEC14L1, PIM3, GGA2, RANBP2, PARPBP, NUP37, LRRC37A3, MRPL36,
GIGYF1, TLR6, PXT1, UBXN6, MEGF9, KDM5D, SCO2, YARS1, S100PBP, GATB, OR8B4, SF3A3, FDXR, HGS, ARL16, WBP2, FMC1-LUC7L2, FMC1, TPD52L1, STYK1, POLR2E, PURB, AMBP, PSMD9, HPD,
RAD23B, MRPS23, SCPEP1, LRRC37B, PDE4A, TRIM13, TBC1D17, AKT1S1, PLIN2, PARK7, EEF1AKMT4-ECE2, EEF1AKMT4, ALG3, CD84, HSPA9, ANGEL1, DCTN1, GTF2H2, LYSMD3, SNRPB2, TMEM131, ADK, ADNP2, PTEN, KLLN,
ATF1, PSMC3, TMEM37, PRPF38A, ORC1, THAP7, TMEM259, HDAC4, FAM13A, NFX1, UBR4, MIEN1, G3BP1, HNRNPM, UBE3C, SPAG9, POLR3A, EMC4, ING3, CACTIN, SELENOH, UBAP2, CLTCL1, STAM2, TDRD7,
RRAGB, CAMK2D, GALT, GDI1, GSR, CACUL1, RTL10, GNB1L, FAN1, SAE1, EIF3F, KDM5C, GOSR2, KAT6A, PAK1IP1, C6orf52, NECAB3, DNAJB2, GTF2H2C_2, HSD17B4, PKN2, MED23, HEXD, SLC25A32, GTF2H2C,
DCAF13, SLC25A46, ALDH4A1, IGF2R, RCOR3, VARS1, PTBP1, YJU2, SLC16A13, TSNAX, KCNN3, CCNT1, NDUFC2-KCTD14, NDUFC2, HOXA4, TBC1D19, DYNC1LI2, TMED1, EIF4E, NATD1, IQCH, AAGAB, ARAP1, CSTF1, AURKA,
ABCA3, MAML3, UBQLN1, C6orf62, KANSL3, PES1, MOB1B, POLE3, C9orf43, RUFY3, CLUH, GINS3, BNIP3L, EIF2B3, CAND1, PRPSAP2, NUDCD3, AACS, SNRPE, WASHC4, SF3B6, FAM228B, ALKBH3, NSA2, GFM2,
SLC35E2B, RCOR2, PRDM10, XKR9, LACTB2, ZCCHC14, SPRING1, RNFT2, JPT1, BRF2, ABCC5, PRSS23, KRT18, VCPIP1, C8orf44-SGK3, SIGLECL1, TEF, TBC1D14, RPL22, GUF1, FKBP5, HOXD8, IFT56, STK17A, MLST8,
NIBAN1, LRRFIP2, ANKRD39, MICOS13, HSD11B1L, GRHPR, POLR2J3, SPG21, PALB2, DCTN5, DST, BEND6, ANAPC5, GCSAML, BAZ2A, TUBA1B, CLPX, UBE2Z, OSBPL8, SLC35E2A, SBNO1, LNPK, RNF227, B2M, NUTM1,
NOP10, SSR3, SNX8, TBC1D5, PSMD11, DRAP1, C11orf68, GLMP, GNPDA1, MRPL21, IGHMBP2, CMTR2, BSG, SEC61B, ALG2, UNK, PNO1, MLX, RAB21, IL6, ATOSA, TBC1D13, KDM5B, CPEB1, PICALM,
CCNC, P2RX6, DCLRE1B, AP4B1, ATP5MC2, VPS8, AKAP10, NPM1, LYRM4, FARS2, NRG4, PRPF3, DCTN4, SNRNP48, SSBP1, DMAP1, COLEC11, ICE1, ARCN1, TMEM242, RITA1, DDX54, TBCB, POLR2I, RPL21,
VPS72, SFXN5, TRIP4, DUS2, DDX28, COXFA4, LACTB, PCNX4, CAPRIN1, TAOK3, RBSN, MAPKAPK5, CIZ1, TBC1D22A, TIGAR, HTR5A, TIMM13, RPL13A, MMADHC, MTRNR2L9, DCAF10, ZNF207, NUP85, TREML4, FASTKD1,
TSFM, FOXP1, BPTF, STON2, BMS1, SUB1, EXOSC4, DDT, APC, TMEM258, FEN1, ACAD9, TUBB, CBR1, AP3S2, RPS7, BLCAP, INTS12, GSTCD, ZNG1E, TAF6L, CYP20A1, SUPT16H, SKP2, LMBRD2,
SSNA1, ANAPC2, RAP2A, RHBDD3, EWSR1, YWHAQ, NDUFS7, ATG14, ADPGK, ZNG1C, GOLGA5, TOGARAM1, MICU1, KLHL28, CCNYL1, EXOC2, MCCC1, CUL4B, SRD5A1, C7orf25, RPL35A, KANSL1L, FAM8A1, C2orf76, TMEM181,
LAPTM4B, TALDO1, RPTOR, CDK5RAP1, DCTN6, IL15RA, LSM5, NEU1, COX16, FAM168B, BEST1, VPS13D, SLC35B1, NKIRAS1, OSBP2, SNX12, TMEM115, GPATCH3, PNPLA8, POGZ, DCDC1, SEPTIN12, MXI1, C2CD5, CDK14,
NDUFS3, KBTBD4, ARMCX5-GPRASP2, ARMCX5, ZNG1F, PET117, KAT14, P2RY6, SNX18, AMBRA1, UROD, RBM15B, HECTD3, TMEM192, DNTTIP2, ATF6, PSMA5, SHC1, UBXN4, SAR1B, RTF2, DYM, HMOX1, AURKAIP1, RNF11
